mitochondrial RNA catabolic process
Schizosaccharomyces pombe, Gene Ontology annotations

The chemical reactions and pathways resulting in the breakdown of RNA transcribed from the mitochondrial genome and occurring in the mitochondrion.

Identifier: GO:0000957
Parent terms: is a mitochondrial RNA metabolic process; is a RNA catabolic process
Child terms with annotated genes: mitochondrial mRNA catabolic process (1); mitochondrial RNA surveillance (1)
Aspect: biological process
Evidence codes: IBA biological aspect of ancestor; IMP mutant phenotype

Genes annotated directly (4):
- cid16 (poly(A) polymerase Cid16): involved in, IMP PMID:39333464
- mam33 (Mam33 family protein): involved in, IBA
- pet127 (RNA metabolism pathway protein Pet127): involved in, IMP PMID:17292401; IBA
- SPOM_SPBC15D4.11C (Mam33 family protein): involved in, IBA

Further genes annotated to more specific terms (1):
- rex2 (RNA exonuclease)
